osmosensory signaling pathway
Pseudomonas aeruginosa PAO1, Gene Ontology annotations

The series of molecular signals initiated in response to osmotic change.

Identifier: GO:0007231
Synonyms: osmolarity sensing; osmolarity sensing signaling pathway; osmolarity sensing signalling pathway; osmosensory signal transduction; osmosensory signalling pathway; signal transduction during osmotic stress
Parent terms: is a intracellular signal transduction; is a cellular response to osmotic stress
Child terms with annotated genes: osmosensory signaling via phosphorelay pathway (2)
Aspect: biological process
Evidence codes: IBA biological aspect of ancestor

Genes annotated directly (1):
- PA5530 (MFS dicarboxylate transporter): involved in, IBA

Further genes annotated to more specific terms (2):
- bphP (phytochrome BphP)
- PA1396 (two-component sensor)
